Organism: Homo sapiens
Source: Enrichr library DepMap WG CRISPR Screens Broad CellLines 2019
Set type: genes whose CRISPR knockout reduces the fitness of a cancer cell line
Resource: https://depmap.org/

Genes (381):
AAAS, ABCB10, ABCD4, ABCG1, ABHD17A, ABT1, ACLY, ACOT12, ADNP, ADSS2, AKIRIN1, ALAD, ANKRD11, AP1G1, AP3B1, ARFGEF2, ARHGEF7, ARID3A, ARMC5, ARSA, ATG10, ATG2A, ATG4D, ATIC, ATP1B3,
ATP5F1A, ATP5PB, BCCIP, BECN1, BOD1L1, BOLA2, BRAT1, BRD2, BRD8, BRIP1, BTAF1, C12orf56, C16orf86, C3orf38, C6orf15, CAD, CAND1, CARS2, CCDC144A, CCDC144NL, CCDC74B, CCNC, CCP110, CCSAP, CD1D,
CD2BP2, CDCA3, CDK10, CDK12, CDK4, CENPF, CENPP, CEP135, CEP152, CEP97, CHKA, CHTOP, CIT, CLPS, COA5, COA6, COX10, COX11, COX18, COX19, COX4I1, COX6A1, COX6B1, COXFA4, CPAP,
CS, CSH2, CTAGE1, CUL7, CWC25, CYP4F11, DARS2, DAZAP1, DCAF4, DDI2, DDX19B, DET1, DGKE, DIDO1, DIS3L, DNAAF5, DNAJB6, DNAJC13, DNTTIP1, DOCK7, DPF2, DUSP4, EAPP, EED, EEF1E1,
EGLN1, EIF4EBP1, ELOA, EMC2, EP300, EPC1, EPS8L3, ESCO2, ESPN, FAM120A2P, FAM219A, FBXW11, FDX1, FECH, FMO1, FOXL2, FPGS, FZR1, GADD45GIP1, GART, GATAD2A, GCSH, GFPT1, GGN, GNB2,
GNPNAT1, GOLGA6L10, GOLGA8R, GPHRA, GTF3C3, H1-4, H2AC18, H2BC12, H2BC15, H2BC21, H2BC3, H3C1, HIKESHI, HMBS, HSD11B1L, HSD17B11, HSPA8, HYLS1, ICMT, IGSF3, INO80B, INTS12, IPO5, IPPK, KCTD10,
KDM1A, KIF18B, KIF6, KLF7, KNTC1, KRAS, KRT6A, KRTAP10-9, KRTAP5-2, LCMT1, LDB1, LDLR, LENG1, LIN7C, LTAP1, LTB4R, LTB4R2, LURAP1, MACROH2A2, MAD2L1BP, MAEA, MAP2K5, MAP3K2, MAPK14, MARCHF6,
MCRS1, MDM2, MDM4, ME2, MGAT2, MRPL1, MRPL22, MRPL23, MRPL30, MRPL37, MRPL46, MRPL47, MRPL51, MRPL58, MRPS2, MRPS28, MRPS30, MT2A, MTERF3, MTERF4, MTG1, MTHFD1, MTRNR2L1, MTRNR2L6, NAGLU,
NAMPT, NDUFA5, NDUFA9, NDUFB2, NDUFB3, NDUFB7, NDUFB9, NDUFS1, NDUFS3, NDUFS7, NDUFS8, NEK2, NIPBL, NMNAT1, NPIPB5, NSMCE4A, NSUN4, NTF3, NUP188, OGDH, OGFOD1, OGFR, OPA1, OR4A47, OR7G2,
OR8A1, OTX1, OVOL2, OXA1L, PABIR1, PAGR1, PAICS, PAK2, PAXIP1, PCNX3, PDCD6IP, PDE12, PDGFRA, PDS5A, PEF1, PEX26, PFAS, PFDN4, PGLYRP1, PGM3, PHIP, PIGB, PLEKHN1, PNISR, POC1A,
POLE3, POLG, POLR1G, PPCDC, PPP6R3, PRAMEF17, PRAMEF5, PRKAR1A, PRPF39, PRR12, PSAT1, PSD4, PSG8, PTCD1, PTDSS1, PTMA, PTP4A1, PTP4A2, QRICH1, RAB10, RAB11A, RANBP3, RBFOX2, RBM18, RBM33,
RBM4, RFFL, RFK, RHPN1, RITA1, RNF123, RPIA, RPL13A, RPL22L1, RPP25L, RPS10, RPUSD3, RPUSD4, RRAGA, SAMD4A, SAMD4B, SCO1, SERF2, SET, SGPP1, SIRPA, SLC16A1, SLC20A1, SLC2A1, SLC35E2A,
SLC38A2, SLC3A2, SLC4A7, SLC7A1, SLX1A, SMUG1, SNAP29, SNRPA, SOX10, SOX9, SPDYE1, SPDYE2, SRD5A3, STAMBP, STK11, STT3B, SUDS3, TAF12, TAF13, TAF1A, TBP, TFG, TIMM17A, TM2D2, TMED10,
TMEM201, TMEM240, TMEM39B, TNRC18, TPTE2, TRAF2, TRAF7, TRERF1, TRIM37, TRIM49C, TRIP13, TRMT1, TRNAU1AP, TRPM2, TRUB2, TSC22D2, TSSK4, TTC14, TUBD1, TWF1, UAP1, UBALD1, UBE2C, UBE2Z, UBIAD1,
UCHL5, UMPS, UQCC1, UROS, USP17L5, UXS1, VPS45, VPS72, VWA1, WDR48, WDR54, WDR62, WDR83OS, WDTC1, WRN, XRCC1, YAP1, YPEL1, YWHAG, ZBTB39, ZBTB7A, ZEB1, ZFR, ZNF335, ZNF506,
ZNF511, ZNF622, ZNF699, ZNF714, ZNF728, ZZZ3

Gene set: SNU-1
